bHLH transcription factor binding
Xenopus tropicalis, Gene Ontology annotations

Binding to a basic Helix-Loop-Helix (bHLH) superfamily of transcription factors, important regulatory components in transcriptional networks of many developmental pathways.

Identifier: GO:0043425
Parent terms: is a DNA-binding transcription factor binding
Child terms with annotated genes: MRF binding (1)
Aspect: molecular function
Evidence codes: ISS sequence or structural similarity

Genes annotated directly: enables, ISS (4):
- id4 (inhibitor of DNA binding 4, HLH protein)
- hes1 (hes family bHLH transcription factor 1)
- id3 (inhibitor of DNA binding 3, HLH protein)
- id2 (inhibitor of DNA binding 2)

Further genes annotated to more specific terms (1):
- kdm1a (lysine (K)-specific demethylase 1A)
